# Singleton Merten syndrome

Organism: Homo sapiens
Source: DisGeNET, all sources
Class: Disease or Syndrome

Score 0.3 or more (2):
IFIH1, RIGI

Score below 0.1, mostly text-mined (6):
PLAAT4, ROBO3, IFNA1, IFNA13, NFATC4, G3BP1

UMLS: C0432254
